Organism: Homo sapiens
Source: Harmonizome dataset DisGeNET Gene-Disease Associations
Set type: disease
Association: gene-disease associations curated from genetic association studies
Measurement: genetic association by data aggregation from genome-wide association and other genetic association studies

Genes (147):
- ACBD6 (acyl-CoA binding domain containing 6)
- ADK (adenosine kinase)
- ADRA2B (adrenoceptor alpha 2B)
- AHI1 (Abelson helper integration site 1)
- ALDH5A1 (aldehyde dehydrogenase 5 family member A1)
- AP4E1 (adaptor related protein complex 4 subunit epsilon 1)
- AP4M1 (adaptor related protein complex 4 subunit mu 1)
- APC (APC regulator of Wnt signaling pathway)
- ARL14EP (ARF like GTPase 14 effector protein)
- ASCC3 (activating signal cointegrator 1 complex subunit 3)
- ASCL1 (achaete-scute family bHLH transcription factor 1)
- BBS7 (Bardet-Biedl syndrome 7)
- BDNF (brain derived neurotrophic factor)
- C12orf57 (chromosome 12 open reading frame 57)
- CA8 (carbonic anhydrase 8 (inactive))
- CACNA1G (calcium voltage-gated channel subunit alpha1 G)
- CALCA (calcitonin related polypeptide alpha)
- CAPN10 (calpain 10)
- CASP2 (caspase 2)
- CCBE1 (collagen and calcium binding EGF domains 1)
- CCNA2 (cyclin A2)
- CHD2 (chromodomain helicase DNA binding protein 2)
- CHD8 (chromodomain helicase DNA binding protein 8)
- CHL1 (cell adhesion molecule L1 like)
- CIC (capicua transcriptional repressor)
- CNDP1 (carnosine dipeptidase 1)
- CNKSR1 (connector enhancer of kinase suppressor of Ras 1)
- COL18A1 (collagen type XVIII alpha 1 chain)
- COQ5 (coenzyme Q5, methyltransferase)
- DCC (DCC netrin 1 receptor)
- DEAF1 (DEAF1 transcription factor)
- DISC1 (DISC1 scaffold protein)
- DNMT3A (DNA methyltransferase 3 alpha)
- DOCK8 (dedicator of cytokinesis 8)
- DYNC1H1 (dynein cytoplasmic 1 heavy chain 1)
- EEF1B2 (eukaryotic translation elongation factor 1 beta 2)
- ELP2 (elongator acetyltransferase complex subunit 2)
- ENTPD1 (ectonucleoside triphosphate diphosphohydrolase 1)
- ERLIN2 (ER lipid raft associated 2)
- FASN (fatty acid synthase)
- FGFR2 (fibroblast growth factor receptor 2)
- FMR1 (fragile X messenger ribonucleoprotein 1)
- FOLR1 (folate receptor alpha)
- FOXG1 (forkhead box G1)
- FRY (FRY microtubule binding protein)
- GAMT (guanidinoacetate N-methyltransferase)
- GNAS (GNAS complex locus)
- GON4L (gon-4 like)
- GRIN2B (glutamate ionotropic receptor NMDA type subunit 2B)
- H3-4 (H3.4 histone, cluster member)
- H4C2 (H4 clustered histone 2)
- H4C3 (H4 clustered histone 3)
- HDAC4 (histone deacetylase 4)
- HEXA (hexosaminidase subunit alpha)
- HYCC1 (hyccin PI4KA lipid kinase complex subunit 1)
- INPP4A (inositol polyphosphate-4-phosphatase type I A)
- INPP5E (inositol polyphosphate-5-phosphatase E)
- KANSL1 (KAT8 regulatory NSL complex subunit 1)
- KCNA2 (potassium voltage-gated channel subfamily A member 2)
- KDM5A (lysine demethylase 5A)
- KDM5C (lysine demethylase 5C)
- KDM6B (lysine demethylase 6B)
- KIF7 (kinesin family member 7)
- KIFBP (kinesin family binding protein)
- L1CAM (L1 cell adhesion molecule)
- L2HGDH (L-2-hydroxyglutarate dehydrogenase)
- LAMA1 (laminin subunit alpha 1)
- LARP7 (La ribonucleoprotein 7, transcriptional regulator)
- LETM1 (leucine zipper and EF-hand containing transmembrane protein 1)
- LINS1 (lines homolog 1)
- MAN1B1 (mannosidase alpha class 1B member 1)
- MCC (MCC regulator of Wnt signaling pathway)
- MCPH1 (microcephalin 1)
- MECP2 (methyl-CpG binding protein 2)
- MED13L (mediator complex subunit 13L)
- MEF2C (myocyte enhancer factor 2C)
- METTL23 (methyltransferase 23, arginine)
- MFSD2A (MFSD2 lysolipid transporter A, lysophospholipid)
- NAA15 (N-alpha-acetyltransferase 15, NatA auxiliary subunit)
- NAGLU (N-acetyl-alpha-glucosaminidase)
- NCAPG2 (non-SMC condensin II complex subunit G2)
- NDST1 (N-deacetylase and N-sulfotransferase 1)
- NF1 (neurofibromin 1)
- NRXN1 (neurexin 1)
- NSD1 (nuclear receptor binding SET domain protein 1)
- NTF4 (neurotrophin 4)
- PARP1 (poly(ADP-ribose) polymerase 1)
- PAX6 (paired box 6)
- PDHX (pyruvate dehydrogenase complex component X)
- PECR (peroxisomal trans-2-enoyl-CoA reductase)
- PEX6 (peroxisomal biogenesis factor 6)
- PHIP (PHIP subunit of CUL4-Ring ligase complex)
- PMM2 (phosphomannomutase 2)
- POLR3B (RNA polymerase III subunit B)
- PQBP1 (polyglutamine binding protein 1)
- PRKCG (protein kinase C gamma)
- PRKRA (protein activator of interferon induced protein kinase EIF2AK2)
- PRRT2 (proline rich transmembrane protein 2)
- PTCHD1 (patched domain containing 1)
- PTEN (phosphatase and tensin homolog)
- RAB39B (RAB39B, member RAS oncogene family)
- RABL6 (RAB, member RAS oncogene family like 6)
- RAI1 (retinoic acid induced 1)
- RALGDS (ral guanine nucleotide dissociation stimulator)
- RGS7 (regulator of G protein signaling 7)
- SC5D (sterol-C5-desaturase)
- SCAPER (S-phase cyclin A associated protein in the ER)
- SCN1A (sodium voltage-gated channel alpha subunit 1)
- SCN8A (sodium voltage-gated channel alpha subunit 8)
- SETBP1 (SET binding protein 1)
- SHANK2 (SH3 and multiple ankyrin repeat domains 2)
- SHANK3 (SH3 and multiple ankyrin repeat domains 3)
- SIN3A (SIN3 transcription regulator family member A)
- SLC2A1 (solute carrier family 2 member 1)
- SLC31A1 (solute carrier family 31 member 1)
- SLC4A10 (solute carrier family 4 member 10)
- SLC6A4 (solute carrier family 6 member 4)
- SNX14 (sorting nexin 14)
- SPAST (spastin)
- SRD5A3 (steroid 5 alpha-reductase 3)
- SRGAP3 (SLIT-ROBO Rho GTPase activating protein 3)
- STAG1 (STAG1 cohesin complex component)
- STRA6 (signaling receptor and transporter of retinol STRA6)
- SURF1 (SURF1 cytochrome c oxidase assembly factor)
- SYNGAP1 (synaptic Ras GTPase activating protein 1)
- TAF2 (TATA-box binding protein associated factor 2)
- TBCD (tubulin folding cofactor D)
- TH (tyrosine hydroxylase)
- TIMM8A (translocase of inner mitochondrial membrane 8A)
- TMCO1 (transmembrane and coiled-coil domains 1)
- TMEM135 (transmembrane protein 135)
- TRMT1 (tRNA methyltransferase 1)
- TSEN2 (tRNA splicing endonuclease subunit 2)
- TSEN34 (tRNA splicing endonuclease subunit 34)
- TSEN54 (tRNA splicing endonuclease subunit 54)
- TTI2 (TELO2 interacting protein 2)
- UBR7 (ubiquitin protein ligase E3 component n-recognin 7)
- UROC1 (urocanate hydratase 1)
- VIP (vasoactive intestinal peptide)
- VRK1 (VRK serine/threonine kinase 1)
- WDR45B (WD repeat domain 45B)
- WDR62 (WD repeat domain 62)
- YY1 (YY1 transcription factor)
- ZBTB40 (zinc finger and BTB domain containing 40)
- ZCCHC8 (zinc finger CCHC-type containing 8)
- ZMYM2 (zinc finger MYM-type containing 2)
- ZNF526 (zinc finger protein 526)

Gene list: Mental Deficiency
Link: https://www.disgenet.org/browser/0/1/0/C0917816
